Organism: Bos taurus
Source: Gene Ontology annotations
Aspect: molecular function
Evidence codes: IEA electronic annotation

Genes annotated directly (1):
- IPPK (inositol-pentakisphosphate 2-kinase): enables, IEA

GO term: inositol-1,3,4,5,6-pentakisphosphate 2-kinase activity
Catalysis of the reaction: 1D-myo-inositol 1,3,4,5,6-pentakisphosphate + ATP = 1D-myo-inositol hexakisphosphate + ADP + H+.
Identifier: GO:0035299
Synonyms: inositol pentakisphosphate 2-kinase activity
Parent terms: is a inositol pentakisphosphate kinase activity
